oocyte nucleus
Drosophila melanogaster, Alliance of Genome Resources curated wild-type expression

Nucleus that is part of an oocyte.

Identifier: FBbt:00004888
Parent terms: is a cell component; part of oocyte

Genes expressed here (1):
- lin-52 (lin-52): (oogenesis, RNA in situ) PMID:22178095
